Organism: Homo sapiens
Source: Harmonizome dataset TISSUES Text-mining Tissue Protein Expression Evidence Scores
Set type: tissue
Association: protein-tissue associations from automated text-mining of biomedical literature
Measurement: association by text-mining

Genes (69):
- SMUG1 (single-strand-selective monofunctional uracil-DNA glycosylase 1)
- TNN (tenascin N)
- CLIP1 (CAP-Gly domain containing linker protein 1)
- APOE (apolipoprotein E)
- COX5A (cytochrome c oxidase subunit 5A)
- ZRANB2 (zinc finger RANBP2-type containing 2)
- C9orf72 (C9orf72-SMCR8 complex subunit)
- ADAT2 (adenosine deaminase tRNA specific 2)
- MAPK14 (mitogen-activated protein kinase 14)
- GDF1 (growth differentiation factor 1)
- GRN (granulin precursor)
- LPP (LIM domain containing preferred translocation partner in lipoma)
- AMTN (amelotin)
- COMT (catechol-O-methyltransferase)
- GDF10 (growth differentiation factor 10)
- ZNF804A (zinc finger protein 804A)
- WWC1 (WW and C2 domain containing 1)
- PCSK7 (proprotein convertase subtilisin/kexin type 7)
- SLC6A4 (solute carrier family 6 member 4)
- EGR4 (early growth response 4)
- MAD2L2 (mitotic arrest deficient 2 like 2)
- COL14A1 (collagen type XIV alpha 1 chain)
- RFC1 (replication factor C subunit 1)
- HTR1A (5-hydroxytryptamine receptor 1A)
- TACSTD2 (tumor associated calcium signal transducer 2)
- SLC25A3 (solute carrier family 25 member 3)
- SNAP25 (synaptosome associated protein 25)
- MAP9 (microtubule associated protein 9)
- SIX5 (SIX homeobox 5)
- CKAP2 (cytoskeleton associated protein 2)
- NTS (neurotensin)
- CALB1 (calbindin 1)
- FOS (Fos proto-oncogene, AP-1 transcription factor subunit)
- SCN1A (sodium voltage-gated channel alpha subunit 1)
- EGR3 (early growth response 3)
- MAPT (microtubule associated protein tau)
- ACHE (acetylcholinesterase (Yt blood group))
- EGR2 (early growth response 2)
- CNR1 (cannabinoid receptor 1)
- PSEN1 (presenilin 1)
- KLK4 (kallikrein related peptidase 4)
- MLXIPL (MLX interacting protein like)
- ZFPM1 (zinc finger protein, FOG family member 1)
- CKB (creatine kinase B)
- FKBP5 (FKBP prolyl isomerase 5)
- CSF2RA (colony stimulating factor 2 receptor subunit alpha)
- CSTB (cystatin B)
- MAOA (monoamine oxidase A)
- DCTN1 (dynactin subunit 1)
- BNIP3 (BCL2 interacting protein 3)
- BDNF (brain derived neurotrophic factor)
- MPZ (myelin protein zero)
- DRD4 (dopamine receptor D4)
- HSPA9 (heat shock protein family A (Hsp70) member 9)
- PRSS3 (serine protease 3)
- HSPA4 (heat shock protein family A (Hsp70) member 4)
- TIE1 (tyrosine kinase with immunoglobulin like and EGF like domains 1)
- ADAMTS2 (ADAM metallopeptidase with thrombospondin type 1 motif 2)
- CLU (clusterin)
- MFGE8 (milk fat globule EGF and factor V/VIII domain containing)
- SP6 (Sp6 transcription factor)
- SLC18A3 (solute carrier family 18 member A3)
- PRRC2A (proline rich coiled-coil 2A)
- LRP5 (LDL receptor related protein 5)
- PVALB (parvalbumin)
- SDF4 (stromal cell derived factor 4)
- SLC18A2 (solute carrier family 18 member A2)
- ADORA1 (adenosine A1 receptor)
- CARTPT (CART prepropeptide)

Gene set: posterior cingulate cortex
Brain region involved with memory storage and retrieval. (BRENDA Tissue and Enzyme Source Ontology, BTO_0004250)
